Gene set: H3K79me3_C2C12_mm9_1 (part 1 of 2)
Species: Mus musculus (genes given as human orthologs)
Database: Harmonizome dataset ENCODE Histone Modification Site Profiles
Set type: histone modification site profile
Association: gene-histone modification site profile associations by modification of histone near gene in cell line
Measurement: histone DNA-binding by ChIP-seq

Genes (3694):
AAAS, AAGAB, AAK1, AAR2, AARS1, AASDHPPT, AATF, ABCC4, ABCC5, ABCD1, ABCF1, ABCF2, ABCF3, ABHD10, ABHD12, ABHD17A, ABHD4, ABL2, ABT1, ABTB2, ACAD10, ACAD11, ACAD9, ACADL, ACADS,
ACAP2, ACAP3, ACBD4, ACIN1, ACKR3, ACO2, ACOT13, ACOT8, ACP1, ACSL4, ACSL5, ACTG1, ACTMAP, ACTR10, ACTR1A, ACTR1B, ACTR3, ACTR5, ACTR6, ACTR8, ACVR2A, ADAM17, ADAM9, ADAT3, ADCK5,
ADCY6, ADD1, ADGRL2, ADGRL3, ADH5, ADHFE1, ADNP2, ADPGK, ADPRM, ADPRS, ADRM1, ADSL, AEN, AFF4, AFG2B, AFG3L1P, AFG3L2, AFMID, AGAP3, AGPAT1, AGPS, AHNAK, AHSA1, AHSA2P, AIM2,
AIMP1, AIMP2, AIRIM, AJUBA, AKAP1, AKAP10, AKAP11, AKAP8, AKIRIN1, AKIRIN2, AKR1A1, ALAD, ALG10B, ALG2, ALG3, ALG5, ALKBH1, ALKBH3, ALMS1, ALYREF, AMD1, AMD1P2, AMMECR1, ANAPC1, ANAPC11,
ANAPC16, ANAPC2, ANAPC4, ANAPC5, ANAPC7, ANGPTL2, ANKFY1, ANKH, ANKIB1, ANKLE2, ANKMY2, ANKRA2, ANKRD10, ANKRD11, ANKRD13C, ANKRD16, ANKRD33B, ANKRD42, ANKRD52, ANKS3, ANLN, ANO6, ANP32A, ANP32E, ANTXR2,
ANXA3, ANXA5, ANXA6, AP1AR, AP1M1, AP1S1, AP2A1, AP2A2, AP2B1, AP2M1, AP3B1, AP3M1, AP3S1, AP4E1, AP4M1, AP4S1, AP5M1, APBB3, APCDD1, APEX1, APEX2, APH1A, API5, APOBEC3B, APPBP2,
APRT, AQP1, AQP5, AQR, ARCN1, AREG, AREL1, ARF3, ARF4, ARFGAP1, ARFGAP2, ARFGAP3, ARFGEF2, ARFIP2, ARFRP1, ARHGAP1, ARHGAP12, ARHGAP17, ARHGAP21, ARHGAP42, ARHGDIA, ARID4B, ARK2N, ARL1, ARL14EP,
ARL16, ARL6IP1, ARL6IP5, ARL6IP6, ARL8A, ARL8B, ARMC1, ARMC8, ARNT, ARPC1A, ARPC1B, ARPC5, ARPC5L, ARPP19, ARRDC3, ARSJ, ARV1, ASB15, ASB6, ASCC1, ASCC2, ASCC3, ASF1B, ASH1L, ASPH,
ASPM, ASTL, ASXL2, ATAD1, ATAD2, ATAD3A, ATAD5, ATF4, ATF7IP, ATG101, ATG12, ATG2B, ATG3, ATG4B, ATG5, ATL3, ATOX1, ATP13A1, ATP5F1B, ATP5F1C, ATP5F1D, ATP5F1E, ATP5IF1, ATP5MC1, ATP5MC2,
ATP5MC3, ATP5ME, ATP5MF, ATP5MG, ATP5MK, ATP5PB, ATP5PD, ATP5PF, ATP5PO, ATP6V0A2, ATP6V0C, ATP6V1A, ATP6V1B2, ATP6V1C1, ATP6V1E1, ATP6V1H, ATP9B, ATPAF2, ATPSCKMT, ATRIP, ATRN, ATRX, ATXN1L, ATXN7L1, ATXN7L3,
AUP1, AURKAIP1, AVL9, AVPI1, AXL, B3GALT4, B3GALT6, B3GAT3, B4GALT5, BACC1, BACH1, BAG1, BAG5, BAHCC1, BAK1, BANF1, BAP1, BARD1, BAX, BBIP1, BCAP31, BCAR3, BCAS2, BCAT1, BCL2L13,
BCL2L2, BCL6, BCL6B, BCL7B, BCLAF1, BCLAF3, BCS1L, BDP1, BEND6, BET1L, BGN, BHLHE40, BID, BIN3, BLNK, BLOC1S6, BLTP2, BMI1, BMP2K, BMPR2, BMS1, BNIP3L, BOD1, BOD1L1, BOP1,
BORA, BPNT1, BPTF, BRAP, BRCA1, BRD2, BRD8, BRD9, BRF1, BRICD5, BRIP1, BRIX1, BRMS1, BRMS1L, BRPF1, BTBD7, BTF3L4, BTG1, BTG3, BUB1, BUB1B, BUD23, BUD31, BYSL, BZW1,
BZW2, C11orf24, C11orf58, C11orf68, C11orf71, C12orf60, C14orf119, C15orf61, C16orf54, C18ORF21, C18orf32, C18orf54, C19orf25, C19orf47, C19orf53, C1GALT1C1, C1orf159, C1orf52, C1QBP, C22orf23, C2CD3, C2orf42, C2orf68, C3orf38, C5orf15,
C5orf22, C5orf24, C5orf34, C6orf120, C6orf141, C6orf47, C8orf33, C8orf58, C9orf43, C9orf78, CA8, CAAP1, CAB39L, CABIN1, CACNA2D1, CACNB2, CACTIN, CACYBP, CAD, CADM1, CAGE1, CALM1, CALM3, CALR, CALU,
CAMK2D, CAMLG, CAND1, CANT1, CAPZA1, CAPZA2, CARD19, CARF, CARHSP1, CARM1, CARS1, CASC3, CASP2, CASP3, CAST, CATSPER2, CAVIN1, CBFB, CBL, CBLL1, CBX2, CBX5, CBX6, CCAR1, CCAR2,
CCDC117, CCDC127, CCDC137, CCDC157, CCDC174, CCDC25, CCDC34, CCDC43, CCDC47, CCDC50, CCDC51, CCDC59, CCDC6, CCDC71, CCDC77, CCDC86, CCDC88A, CCDC92, CCL2, CCL25, CCN1, CCN4, CCNA2, CCNB1, CCNC,
CCND1, CCNF, CCNG1, CCNI, CCNK, CCNL2, CCNQP1, CCNT1, CCNYL1, CCT3, CCT5, CCT6A, CCT6B, CCT8, CD2AP, CD44, CD47, CD63, CD80, CD9, CDAN1, CDC123, CDC16, CDC20, CDC25B,
CDC37, CDC37L1, CDC40, CDC42EP1, CDC42EP3, CDC45, CDC50A, CDC5L, CDC6, CDC73, CDCA4, CDCA5, CDCA8, CDK11B, CDK12, CDK16, CDK17, CDK2, CDK2AP1, CDK4, CDK5R1, CDK5RAP2, CDK6, CDK7, CDKAL1,
CDKN1B, CDKN2AIP, CDKN2C, CDNF, CDR2L, CDS2, CDT1, CEBPZ, CELA1, CEMIP2, CENPA, CENPC, CENPE, CENPF, CENPK, CENPL, CENPP, CENPT, CENPW, CEP104, CEP120, CEP152, CEP170, CEP192, CEP20,
CEP250, CEP295, CEP295NL, CEP55, CEP76, CEP83, CEP95, CERS2, CFAP119, CFAP184, CFAP20, CFAP57, CFAP69, CFDP1, CFL1, CFL2, CFLAR, CGGBP1, CHAF1A, CHAMP1, CHCHD1, CHCHD2, CHD2, CHD8, CHERP,
CHID1, CHKA, CHKB, CHMP4B, CHMP5, CHMP7, CHP1, CHPF2, CHST1, CHST11, CHTF8, CHTOP, CHUK, CIAO2B, CIAPIN1, CIC, CINP, CIP2A, CIRBP, CISD2, CIT, CITED2, CKAP2, CKAP2L, CKAP5,
CKS1B, CLASRP, CLCN3, CLCN6, CLCN7, CLDN12, CLDN25, CLEC2D, CLHC1, CLIC1, CLK1, CLK2, CLNS1A, CLP1, CLPB, CLPP, CLPTM1, CLPTM1L, CLPX, CLSPN, CLTA, CMTR1, CNEP1R1, CNN2, CNNM4,
CNOT10, CNOT11, CNOT12, CNOT7, CNOT8, CNOT9, CNPY3, CNST, COA5, COA7, COA8, COBLL1, COG2, COG4, COG8, COL1A2, COL3A1, COL5A1, COMMD2, COMMD3, COMMD5, COMMD9, COMT, COPA, COPB2,
COPE, COPG1, COPS3, COPS4, COPS5, COPS6, COPS7A, COPS9, COPZ1, COQ4, COQ5, COQ6, COQ9, CORO1B, COX10, COX11, COX14, COX17, COX19, COX4I1, COX5B, COX6A1, COX6B1, COX7A2, COX7B,
COX7C, COX8A, CPD, CPEB3, CPLANE1, CPPED1, CPSF1, CPSF2, CPSF4, CPSF7, CPTP, CR1L, CRAMP1, CRCP, CREB1, CREB3L1, CREB3L2, CREBZF, CRIP2, CRK, CRLF3, CRLS1, CRNKL1, CRTC2, CRTC3,
CSDE1, CSE1L, CSGALNACT1, CSGALNACT2, CSNK2A2, CSNK2B, CSPP1, CSRP1, CST3, CSTB, CSTF1, CSTF2T, CSTF3, CTC1, CTDSP1, CTDSPL2, CTNNAL1, CTR9, CTSD, CTSL, CTSZ, CTTNBP2NL, CUEDC1, CUL2, CUL4A,
CUX1, CWC15, CWC22, CWC25, CWF19L1, CXXC1, CYB561A3, CYB5B, CYB5D1, CYB5D2, CYC1, CYCS, CYP1B1, CYP51A1, CYREN, CYTH2, DAD1, DAG1, DAGLA, DANCR, DAP, DAP3, DARS2, DAZAP1, DAZAP2,
DBNL, DBR1, DCAF1, DCAF10, DCAF12, DCAF13, DCAF17, DCAF7, DCAF8, DCAKD, DCK, DCP1A, DCPH1, DCPS, DCTN1, DCTN2, DCTN4, DCTN5, DCUN1D1, DCUN1D5, DDA1, DDHD1, DDHD2, DDIT3, DDIT4,
DDOST, DDR2, DDX1, DDX10, DDX11, DDX18, DDX19A, DDX20, DDX23, DDX27, DDX39A, DDX41, DDX46, DDX47, DDX49, DDX5, DDX50, DDX51, DDX52, DDX54, DDX56, DDX6, DEDD, DEGS1, DELE1,
DENND4C, DENND5B, DENND6A, DEPDC1, DERL2, DESI2, DFFB, DGCR2, DGKE, DGKZ, DGLUCY, DHPS, DHRS1, DHX29, DHX30, DHX33, DHX36, DHX37, DHX38, DHX8, DIAPH1, DIAPH3, DIDO1, DIMT1, DIP2A,
DIPK1A, DIS3, DKC1, DLD, DLG4, DLG5, DLST, DLX2, DMWD, DMXL1, DNAAF10, DNAAF19, DNAAF2, DNAJA1, DNAJA3, DNAJB1, DNAJB11, DNAJB14, DNAJC10, DNAJC11, DNAJC14, DNAJC2, DNAJC21, DNAJC25, DNAJC30,
DNAJC5, DNAJC7, DNAJC9, DNM1L, DNTTIP1, DOCK5, DOCK8, DOHH, DOK1, DOLK, DPAGT1, DPF2, DPH1, DPH5, DPM1, DPM2, DPM3, DPP8, DPYSL3, DR1, DRAP1, DRC10, DRC9, DRG2, DROSHA,
DSN1, DTYMK, DUS1L, DUSP10, DUSP11, DUSP2, DUSP3, DUSP4, DUSP5, DUSP7, DUT, DVL3, DXO, DYNAP, DYNC1H1, DYNC1I2, DYNC1LI1, DYNC2I1, DYNLL1, DYNLRB1, DYRK3, DZANK1, DZIP1L, DZIP3, E2F1,
E2F6, E2F7, E2F8, E4F1, EAF1, EARS2, EBAG9, EBNA1BP2, ECD, ECE2, ECI1, EDC3, EDC4, EDEM3, EDF1, EEA1, EEF1A1, EEF1B2, EEF1E1, EEF1G, EFEMP2, EFL1, EFNB2, EFR3A, EFTUD2,
EGLN1, EGLN3, EHBP1L1, EHD1, EHD2, EHD4, EI24, EID1, EIF1, EIF1AD, EIF1AX, EIF2A, EIF2B1, EIF2B2, EIF2B3, EIF2B4, EIF2S2, EIF2S3, EIF3C, EIF3G, EIF3H, EIF3I, EIF3J, EIF3K, EIF3L,
EIF3M, EIF4A1, EIF4A2, EIF4A3, EIF4EBP2, EIF4ENIF1, EIF4G2, EIF4H, EIF5B, EIF6, ELAC2, ELAVL1, ELK4, ELL, ELMO2, ELOA, ELOB, ELOVL1, ELOVL5, ELP1, ELP2, ELP3, ELP6, EMC1, EMC10,
EMC2, EMC3, EMC4, EMC6, EMC7, EMC8, EME2, EMG1, EMP3, EMSY, ENSA, ENTR1, EP300, EPC2, EPDR1, EPG5, EPN1, EPN2, EPRS1, ERAL1, ERC1, ERCC2, ERCC6, ERCC6L, ERCC8,
EREG, ERG28, ERH, ERI1, ERI3, ERO1A, ERP29, ERP44, ESCO1, ESD, ESF1, ESPL1, ESS2, ETAA1, ETF1, ETFB, ETNK1, ETS1, ETV3, ETV6, EVL, EWSR1, EXD1, EXO1, EXOC1,
EXOC2, EXOC5, EXOC8, EXOSC1, EXOSC10, EXOSC2, EXOSC3, EXOSC4, EXOSC6, EXOSC7, EXOSC8, EXTL2, EYA1, EYA3, EZH2, F2R, F3, FABP5, FADS1, FADS3, FAF1, FAF2, FAM110C, FAM117B, FAM120A,
FAM120B, FAM149B1, FAM161B, FAM162A, FAM185A, FAM193B, FAM204A, FAM20B, FAM216A, FAM220A, FAM222B, FAM32A, FAM53A, FAM89B, FANCB, FANCD2, FANCF, FARP1, FARSA, FARSB, FASTK, FASTKD2, FASTKD3, FASTKD4, FASTKD5,
FAT1, FAU, FBF1, FBH1, FBLN2, FBN1, FBRSL1, FBXL12, FBXL14, FBXL18, FBXL3, FBXL9P, FBXO11, FBXO31, FBXO33, FBXO38, FBXO42, FBXO45, FBXW11, FBXW2, FBXW7, FBXW8, FCF1, FCHO2, FDX1,
FECH, FEM1A, FEN1, FGF7, FGFR1, FGFR1OP2, FHIP2A, FHL3, FHOD1, FIBP, FIGNL1, FIS1, FKBP10, FKBP15, FKBP4, FKBP8, FKBP9, FLNA, FLOT1, FLVCR1, FMNL3, FMR1, FNBP4, FNDC3B, FNIP1,
FOSL1, FOSL2, FOXJ3, FOXK1, FOXM1, FOXRED1, FOXS1, FPGS, FRG1, FRS2, FRYL, FSAF1, FSCN1, FTL, FTSJ3, FXR2, FYRD1, FYTTD1, FZD2, FZR1, G2E3, GABPB1, GADD45B, GADD45G, GALNT10,
GAN, GANAB, GANC, GAPDH, GARIN5A, GARS1, GART, GAS5, GATA4, GATAD2A, GATAD2B, GBF1, GCLC, GCNT4, GCSH, GDAP2, GDI1, GEMIN4, GEMIN5, GEMIN7, GET1, GET3, GFM1, GFM2, GFPT1,
GFUS, GGA1, GGA2, GGA3, GGNBP2, GGPS1, GGTA1P, GHITM, GID4, GID8, GIGYF2, GIN1, GINS1, GIT1, GIT2, GLB1L, GLI3, GLIPR2, GLIS2, GLO1, GLOD4, GLRX, GLRX3, GLT8D1, GLYR1,
GMEB2, GMFB, GMNN, GMPR2, GNA11, GNA13, GNAI2, GNAI3, GNAQ, GNAS-AS1, GNB1, GNB2, GNB4, GNG10, GNL1, GNL3, GNPAT, GNPNAT1, GNPTG, GNS, GOLGA2, GOLGA3, GOLGA4, GOLGA7, GOLIM4,
GON7, GORAB, GOSR1, GOSR2, GOT1, GPAA1, GPALPP1, GPANK1, GPATCH2L, GPATCH4, GPBP1, GPCPD1, GPKOW, GPN3, GPR107, GPR149, GPRC5A, GPS1, GPX1, GPX4, GPX8, GRK4, GRK6, GRPEL1, GRPEL2,
GRSF1, GRWD1, GSK3A, GSKIP, GSPT1, GSTCD, GSTO1, GSTZ1, GTF2A2, GTF2E2, GTF2F1, GTF2F2, GTF2H2, GTF2H3, GTF2H5, GTF2IRD2, GTF3A, GTF3C1, GTF3C5, GTPBP10, GTPBP3, GTPBP6, GTSE1, GUCD1, GXYLT1,
GXYLT2, GZF1, H2AC25, H2AJ, H2AX, H2AZ1, H2AZ2, H2BC26, H3-3A, H3-3B, H3-5, H4C12, HACD1, HARS1, HARS2, HAS2, HAS2-AS1, HASPIN, HAUS2, HAUS3, HAUS6, HBEGF, HBS1L, HCFC1R1, HDAC1,
HDAC3, HDGFL2, HDHD2, HDIP1, HEATR1, HEATR3, HEATR6, HELZ, HERC1, HERC2, HERC4, HERPUD1, HERPUD2, HES1, HEXIM1, HGH1, HGS, HIF1AN, HIKESHI, HILPDA, HINFP, HINT1, HIPK1, HIRIP3, HLA-DMA,
HLX, HMBOX1, HMBS, HMGA1, HMGB1, HMGB2, HMGN1, HMGN2, HMGXB3, HMMR, HMOX1, HNRNPA0, HNRNPA1, HNRNPA3, HNRNPC, HNRNPH2, HNRNPU, HNRNPUL2, HOMER3, HOTAIR, HOXA11, HOXA11-AS, HOXA3, HOXA6, HOXA9,
HPRT1, HPS6, HS2ST1, HS6ST1, HSF1, HSP90AA1, HSPA12A, HSPA13, HSPA14, HSPA4L, HSPA5, HSPA8, HSPB8, HSPD1, HSPE1, HSPG2, HTRA1, HTRA2, HTT, HUS1, HYAL2, HYCC2, HYLS1, HYOU1, HYPK,
IARS1, IBTK, ID1, ID2, ID3, IDH2, IDH3A, IDH3B, IDH3G, IER2, IER3, IER3IP1, IER5, IER5L, IFFO1, IFITM2, IFNAR1, IFRD2, IFT140, IFT20, IFT52, IFT54, IFT74, IFT80, IGF1R,
IGF2BP2, IGFBP4, IGFBP7, IGHMBP2, IK, ILF3, ILK, IMP3, IMP4, IMPA1, IMPDH2, INCA1, INHBA, INO80D, INO80E, INSIG1, INTS11, INTS12, INTS13, INTS15, INTS2, INTS3, INTS5, INTS7, INTS8,
INTS9, INVS, IPO11, IPO5, IQCH, IQCK, IQGAP1, IREB2, IRF1, IRF2BP1, IRF2BPL, IRGM, ISCA2, ISCU, ISG20L2, ISY1, ITGA5, ITGA7, ITPA, JAG1, JAG2, JAGN1, JARID2, JDP2, JMJD1C,
JMJD6, JPT2, JRK, JUN, JUNB, JUP, KANK2, KANSL1L, KANSL2, KARS1, KAT14, KAT7, KATNA1, KATNBL1, KATNIP, KBTBD3, KBTBD4, KCNN4, KCTD10, KCTD11, KCTD17, KCTD2, KCTD20, KCTD3, KDELR1,
KDM1A, KDM2A, KDM4D, KDM5A, KDM6A, KDM6B, KHDRBS1, KHSRP, KIAA0586, KIAA0825, KIAA1143, KIAA1191, KIAA2013, KIF14, KIF15, KIF1B, KIF1C, KIF20A, KIF20B, KIF22, KIF23, KIF2C, KIF3A, KIF4A, KIF5B,
KIFBP, KIFC1, KIN, KIRREL1, KLC1, KLF10, KLF2, KLF7, KLHDC10, KLHDC2, KLHDC3, KLHDC4, KLHDC8B, KLHL17, KLHL26, KMT2B, KMT5A, KNOP1, KNSTRN, KNTC1, KPNA1, KPNA2, KPNA6, KRCC1, KRI1,
KRIT1, KRR1, KRTCAP2, KTI12, L3MBTL2, LACTB2, LAMB2, LAMP1, LAMP2, LAMTOR1, LAMTOR2, LAMTOR5, LAP3, LARGE1, LARS1, LATS2, LBH, LCLAT1, LDAH, LDB1, LDHA, LENG8, LETM1, LFNG, LGALS1,
LGALS3, LGR4, LIAS, LIG3, LIMK2, LIN52, LIN54, LIN7C, LIN9, LITAF, LLPH, LMAN1, LMF2, LMNA, LMNB1, LMNB2, LMO4, LMTK2, LNX2, LOC100129361, LOC102288414, LOXL3, LPAR6, LPCAT1, LPCAT4,
LPP, LRIG2, LRIG3, LRP6, LRRC14, LRRC40, LRRC41, LRRC42, LRRC46, LRRC47, LRRC4C, LRRC57, LRRC59, LRRC75A, LRRC8A, LRRTM2, LRTOMT, LSG1, LSM14B, LSM2, LSM3, LSM4, LSM5, LSM6, LSM7,
LTAP1, LTBP2, LTBP3, LTBR, LUC7L, LUC7L3, LURAP1L, LYN, LYPLA2, LYSMD3, M6PR, MAD1L1, MAD2L1, MAF1, MAGEB3, MAGI3, MAGOH, MAGOHB, MAGT1, MAIP1, MAK16, MALAT1, MAN1A2, MAN1B1, MANF,
MAP1S, MAP2K1, MAP2K2, MAP2K3, MAP3K12, MAP3K20, MAP3K7, MAP4, MAP4K1, MAP4K3, MAP4K4, MAPK1IP1L, MAPK7, MARCHF5, MARCHF7, MARCKS, MARF1, MARK3, MARS1, MARS2, MARVELD1, MASTL, MAT2A, MATCAP1, MAU2,
MAX, MBD1, MBD5, MBD6, MBIP, MBNL2, MBTD1, MCM10, MCM2, MCM3, MCM3AP, MCM4, MCM5, MCM7, MCM8, MCPH1, MCRS1, MCTS2, MDFIC, MDH1, MDH1B, MDM2, MDM4, ME2, MEA1,
MED1, MED10, MED14, MED15, MED17, MED18, MED19, MED20, MED21, MED22, MED25, MED28, MED29, MED30, MED4, MED6, MED7, MED8, MEF2D, MELK, MEMO1, MESD, METAP1, METTL13, METTL14,
METTL23, METTL25, METTL25B, METTL2A, METTL3, METTL4, METTL6, METTL8, MEX3A, MFAP1, MFF, MFN2, MFSD11, MGA, MGAT2, MGAT3, MGAT4B, MGME1, MICALL1, MICOS10, MICU1, MIDEAS, MIEF1, MIF, MIGA2,
MIIP, MIMS1, MINDY3, MINPP1, MIR103A1, MIR125A, MIR1306, MIR130A, MIR149, MIR150, MIR15A, MIR15B, MIR16-1, MIR16-2, MIR17, MIR17HG, MIR18A, MIR196B, MIR19A, MIR20A, MIR21, MIR22, MIR222, MIR23A, MIR24-2,
MIR26B, MIR27A, MIR301A, MIR3064, MIR31, MIR345, MIR365B, MIR423, MIR484, MIR92A1, MIRLET7I, MIS12, MIX23, MKKS, MKNK2, MLEC, MLF2, MLKL, MMGT1, MMP14, MMS22L, MNAT1, MNDA, MOB1B, MOB2,
MOB4, MOCS3, MOGS, MON2, MORC2, MORF4L1, MOSPD2, MPDU1, MPHOSPH10, MPHOSPH6, MPHOSPH8, MPLKIP, MPZ, MRE11, MRM3, MROH8, MRPL1, MRPL10, MRPL12, MRPL13, MRPL14, MRPL15, MRPL17, MRPL18, MRPL20,
MRPL21, MRPL22, MRPL28, MRPL30, MRPL32, MRPL33, MRPL38, MRPL42, MRPL43, MRPL44, MRPL45, MRPL46, MRPL47, MRPL49, MRPL51, MRPL52, MRPL53, MRPL54, MRPL57, MRPS10, MRPS11, MRPS14, MRPS17, MRPS18A, MRPS18B,
MRPS2, MRPS22, MRPS24, MRPS25, MRPS26, MRPS30, MRPS31, MRPS34, MRPS35, MRPS5, MRPS7, MRPS9, MRRF, MRTFB, MRTO4, MSANTD2, MSANTD4, MSH2, MSH6, MSMO1, MSN, MTA1, MTA2, MTCH1, MTERF3,
MTF1, MTHFD1, MTHFD2L, MTHFR, MTHFSD, MTIF2, MTMR3, MTNAP1, MTOR, MTR, MTRES1, MTREX, MTRF1L, MTRR, MTX2, MVP, MXRA7, MYBBP1A, MYCBP2, MYEF2, MYG1, MYL12B, MYL6, MYO18A, MYO19,
MYO1C, MYO1E, MZT1, N4BP1, N4BP2L2, NAA20, NAA30, NAA35, NAA38, NAA60, NAB2, NABP1, NAE1, NAIF1, NANP, NANS, NAPA, NAPG, NARS1, NAT10, NAXD, NBN, NBR1, NCAPD2, NCAPD3,
NCAPG2, NCAPH, NCAPH2, NCBP1, NCBP2, NCBP3, NCK2, NCKAP1, NCKAP5L, NCLN, NCOR1, NCSTN, NDC1, NDE1, NDFIP1, NDOR1, NDST1, NDUFA10, NDUFA11, NDUFA12, NDUFA2, NDUFA5, NDUFA6, NDUFA7, NDUFA8
